Gene set: serine/threonine protein kinase complex (GO:1902554)
Species: Danio rerio
Database: FishEnrichr library GO Cellular Component 2018
Set type: genes annotated to a Gene Ontology cellular component

Genes (18):
- acvr1ba (activin A receptor type 1Ba)
- acvr1bb (activin A receptor type 1Bb)
- acvr1l (activin A receptor, type 1 like)
- acvr2aa (activin A receptor type 2Aa)
- acvr2ab (activin A receptor type 2Ab)
- acvr2ba (activin A receptor type 2Ba)
- acvrl1 (activin A receptor like type 1)
- chuk (component of inhibitor of nuclear factor kappa B kinase complex)
- ikbkb (inhibitor of nuclear factor kappa B kinase subunit beta)
- ikbkg (inhibitor of nuclear factor kappa B kinase regulatory subunit gamma)
- LOC100331938
- phka1b (phosphorylase kinase, alpha 1b (muscle))
- phka2 (phosphorylase kinase, alpha 2 (liver))
- phkb (phosphorylase kinase, beta)
- si:dkey-101k6
- tgfbr1a (transforming growth factor, beta receptor 1 a)
- tgfbr1b (transforming growth factor, beta receptor 1 b)
- tgfbr2b (transforming growth factor beta receptor 2b)
